Organism: Sus scrofa
Source: Gene Ontology annotations
Aspect: molecular function
Evidence codes: IBA biological aspect of ancestor

Genes annotated directly (1):
- INMT: enables, IBA

GO term: amine N-methyltransferase activity
Catalysis of the reaction: S-adenosyl-L-methionine + an amine = S-adenosyl-L-homocysteine + a methylated amine. Acts on primary, secondary and tertiary amines.
Identifier: GO:0030748
Parent terms: is a S-adenosylmethionine-dependent methyltransferase activity
